Relations of Homo sapiens TFPI in curated interaction databases, through Pathway Commons

TFPI interacts with APP (BioGRID) [PMID 21244100, 21832049]; BCAS2 (BioGRID) [PMID 22939629]; ELANE (HPRD) [PMID 1558967]; ELAVL1 (BioGRID) [PMID 19322201]; F10 (BioGRID/HPRD) [PMID 3422166, 12787023]; F3 (HPRD) [PMID 12787023]; F7 (HPRD) [PMID 12787023]; KCNIP4 (IntAct/BioGRID) [PMID 28514442, 33961781]; MASP2 (IntAct) [PMID 25359215]; MMP1 (HPRD) [PMID 10859319]; MMP12 (HPRD) [PMID 10859319]; MMP7 (HPRD) [PMID 10859319]; MMP8 (HPRD) [PMID 12117418]; MMP9 (HPRD) [PMID 10859319]; MYC (BioGRID) [PMID 35013218]; NUPR1 (BioGRID) [PMID 32780723]; PRSS3 (BIND/BioGRID/HPRD) [PMID 7498454]; RAF1 (BioGRID) [PMID 36244648]; SAP18 (BioGRID) [PMID 22939629]; SF3B1 (BioGRID) [PMID 22939629]; SMU1 (BioGRID) [PMID 22939629]; SON (BioGRID) [PMID 22939629]; SRSF11 (BioGRID) [PMID 22939629]; SRSF7 (BioGRID) [PMID 22939629]; TGOLN2 (BioGRID) [PMID 35696571].
TFPI interacts with THBS1 (BioGRID/HPRD) [PMID 10922378]; ZRANB1 (BioGRID) [PMID 35944360].
TFPI is in a complex with F10 (CORUM) [PMID 7662667, 12787023]; F3 (CORUM) [PMID 7662667, 12787023]; F7 (CORUM) [PMID 7662667, 12787023].